Organism: Gallus gallus
Source: Gene Ontology annotations
Aspect: cellular component
Evidence codes: IBA biological aspect of ancestor; IEA electronic annotation

Genes annotated directly (6):
- DIAPH3 (diaphanous related formin 3): part of, IEA
- MVB12A (multivesicular body subunit 12A): part of, IEA; IBA
- A0A8V0Y0L8: part of, IEA
- UBAP1 (ubiquitin associated protein 1): part of, IEA; IBA
- UBAP1L (ubiquitin associated protein 1 like): part of, IEA; IBA
- UEVLD (UEV and lactate/malate dehyrogenase domains): part of, IBA

Genes annotated directly: part of, IBA; IEA (5):
MVB12B, VPS37A, VPS37B, VPS37C, VPS37D

GO term: ESCRT I complex
An endosomal sorting complex required for transport. It consists of the class E vacuolar protein sorting (Vps) proteins and interacts with ubiquitinated cargoes.
Identifier: GO:0000813
Parent terms: is a ESCRT complex; is a membrane protein complex; part of endosome membrane
